Organism: Homo sapiens
Source: ChEA3 tissue library, lung
Content: genes co-expressed with the factor in samples of this tissue

Co-expressed genes (300):
TMEM134, SMIM11B, FSD1, SPDYE21, MISO1, COPS6, NUDT8, RABL3, RNF216, RPS15, HSD17B1, TMEM160, MRPL41, ABHD1, AC136289.1, PSMG4, NPM1P39, CCDC142, CCR10, TSPAN5, AC074019.2, MROH8, POLR2F, MRPL4, CTD-2583A14.10,
UPF3AP3, C20orf144, RUVBL1, IL40, TUBB8P6, RNF121, TSGA13, RP11-1021N1.1, PFDN2, RPS3AP40, RP11-7G12.1, CTB-1048E9.7, RP11-713H12.1, G6PC3, ERCC1, ZFHX4, CTC-329H14.1, AC009961.2, INAFM1, RP11-345K20.2, AC010886.2, GYG2, ACY1, FAM216A, GNB1L,
GOLGA6L22, SPESP1, MRPS33, PNPLA3, GAPDHP64, AC016691.2, SLC38A7, SPAG4, RP11-555K12.1, C8orf74, PNPLA1, PEX14, DHODH, POLR2L, ZNF583, CEP19, CHEK2, DPH1, IGHVII-20-3, WRAP53, MAK, PDHB, USHBP1, RABAC1, AC037459.4,
FTLP10, MICOS10, MAIP1, CEP250, RP11-7D5.2, OCEL1, ALG1, KNSTRN, MED6, TMEM11, SDHAF4, NDUFAF7, BOLA2, C1orf122, COX7A2, PMS2P4, LTO1, GNAL, RPL23AP21, RP11-849H4.2, FLAD1, PTRH1, FAM222B, RTN3P1, PUSL1,
CIAO2B, PEMT, CINP, CTF1, BCL7C, LRRN4CL, RPF1, CFL1, TRIM7, FAM86KP, RPP30, FAM117A, CHCHD3, ATP6V1G2-DDX39B, POLR3A, KIRREL3, ZNF696, THOP1, TBL2, TAF12, PYCR3, ADGRF3, CA6, ENDOV, B3GNT4,
FHL2, CICP24, ZNF790, DPP3, TUBG2, WHAMM, TMEM79, CSTF1, STARD6, ZBTB8A, TADA2A, TMEM143, PNPT1, GNPTG, MRPS11, RCVRN, ELP4, DPAGT1, RAB3A, ARL16, CLTA, LENG9, TSLIG3C, MANBAL, ASPHD1,
SRM, SNCB, RDH5, CPNE1, HSPBP1, RRP1, RPSAP1, C20orf204, ASPSCR1, SELENOM, DNAJC7, RP11-341D18.6, TWIST2, GAPDHP72, TMEM14B, ACTG1P20, MRPS18A, RP11-465N4.2, TINCR, MPC2, AL354828.1, TEX13C, CCDC158, MED29, SLC2A8,
DHX37, NABP2, INSYN1, AC027612.6, MYPN, CPB1, THAP7, ZNF707, GAPDHP68, LRRC37A5P, SNRPD1, YARS2, TRAIP, BLOC1S3, GEMIN2, RP11-196G11.1, TMX2, AIRE, NDUFS8, H2AX, CCDC137, XXBAC-BPG181M17.5, SHISAL2A, C19orf47, PHKG1,
AC006486.9, TMEM14DP, RCN3, ZNF497, SPATA21, UQCR10, ADGRG4, RPS7P3, DUSP12, ADAMTSL5, RPL21P112, CPZ, RP11-864I4.1, FAM174C, E2F6, PDCD2L, BCRP8, ANKRD16, ANKRD39, PSRC1, PODNL1, ZBTB49, RCN1P1, CTB-33G10.1, RPS24P18,
COX5B, GAPDHP67, GAPDHP2, MPHOSPH9, MECR, TEFM, COX7A2P2, AURKAIP1, SGO1, H4C3, GCM2, MRPS17P1, ATP1A2, DNAJC30, EXTL1, KCNA4, CENPBD1P, ABCC11, BCL2L12, SPC24, OR8D1, RP11-23A22.1, RP11-427G18.1, CNN2P11, RP11-771F20.1,
ATG3P1, RP11-359P18.7, CDCA3, WDR17, CD320, EIF4A3P1, ZNF721, GAPDHP69, AL133244.1, CYCSP4, FKBP1C, RP11-434D12.1, RP5-878I13.1, ZNF736P11Y, CCDC184, TRGVB, OR51V1, YBX1P1, HSPE1, WNT10A, ZMAT5, DRAXIN, NUP43, RNF181, RP11-60C6.6,
ASCC1, TXN, PYDC1, C15orf61, PPAN, HSPA8P18, TXNP2, SIGLEC8, OR8G3, GAPDHP70, WDR4, EXOSC3, XXBAC-BPG248L24.12, RPL12P6, ANOS2P, RRP7BP, RP4-655L22.4, BSG, PHKBP1, CH17-39B16.2, EID2, TRIM61, GAPDHP63, TOMM5, LCMT1

Transcription factor: ZNF771 (zinc finger protein 771)
